RNA processing
Homo sapiens, Harmonizome dataset GO Biological Process Annotations 2023

Any process involved in the conversion of one or more primary RNA transcripts into one or more mature RNA molecules. (Gene Ontology, GO_0006396)

Link: http://amigo.geneontology.org/amigo/term/GO_0006396
Set type: biological process
Association: gene-biological process associations from curated gene annotations
Measurement: association by literature curation

Genes (184):
PRP4K, SRSF2, SNRNP35, RSRC1, HNRNPC, FASTKD4, SMU1, BCAS2, PPP2CA, USP39, RBPMS, CELF1, DDX20, MPHOSPH10, FUS, EXOSC8, USB1, DDX54, WBP4, ADAD1, SNRPD3, RP9, DDX47, DDX39B, YJU2,
TENT4A, SNRNP40, RBM39, SF3B4, YJU2B, ARVCF, LUC7L3, EXOSC10, ZCRB1, DEDD2, SRSF7, SF3A3, FBXO11, ADAD2, HNRNPK, EXOSC1, GEMIN2, CELF3, HNRNPL, CELF2, SETX, ZRSR2, NUFIP1, SF3A2, PRPF4,
SRSF9, CPSF6, MAGOH, SRRM4, SF3A1, RBM5, RNGTT, EXOSC3, H2AB1, DKC1, EXOSC6, U2AF1, DNTTIP2, EXOSC4, PRPF8, M1AP, PRPF3, EXOSC9, SON, HNRNPA2B1, HNRNPH1, SNRPN, ADAR, TFIP11, RNASEL,
NUDT21, PRPF18, FASTKD2, ATXN1, SRPK1, SRPK2, EXOSC7, NOL3, FASTKD1, SRSF5, HNRNPH3, SF3B2, LIN28B, HNRNPR, TCERG1, EXOSC5, ELAVL4, ADARB1, ALKBH5, SRSF4, RBM6, SNRNP25, SNRPF, SLU7, EXOSC2,
RBM8A, SYNCRIP, LSM1, PPP2R1A, U2AF2, DDX17, HNRNPUL1, NOL9, DHX8, SNRPA1, RNPS1, PABPC4, TUT4, ADARB2, DHX16, PRMT1, NOVA1, FASTK, SRRM1, SFPQ, ZCCHC8, SCNM1, RBM3, PPARGC1A, DDX23,
METTL3, SNRPB, CSTF3, ZNF830, RBM4, XRN2, NRDE2, MAGOHB, SNRPD1, TENT4B, SNRPD2, CDK12, KHSRP, TUT7, SF3B3, PDCD7, RNPC3, RRAGC, LSM6, HNRNPF, SF3B1, FASTKD5, FASTKD3, SRSF1, PABPN1,
LSM3, NCBP2, HNRNPU, CCAR2, PRPF6, SCAF11, IVNS1ABP, LSM4, DHX15, PPIG, THOC1, ZMAT5, BICD1, HNRNPD, DIS3, NCBP1, LSM5, WT1, DIS3L, LIN28A, KIN, AKAP8L, PRKACA, PPP1R9B, SNRPG,
DUSP11, MBNL1, TARDBP, RBMS1, HNRNPA0, SNRNP48, H2AB3, ACIN1, RBMS2
